ADAM11 (Homo sapiens): relations recorded in curated interaction databases

ADAM11 interacts with ADAM23 (BioGRID) [PMID 33961781]; APEX1 (BioGRID) [PMID 28986522]; ARF5 (BioGRID) [PMID 33961781]; CBLN4 (IntAct/BioGRID) [PMID 28514442]; CLEC12B (BioGRID) [PMID 33961781]; DEFB107A (BioGRID) [PMID 33961781]; DEFB107B (BioGRID) [PMID 33961781]; DEFB109B (BioGRID) [PMID 33961781]; DEFB110 (BioGRID) [PMID 33961781]; EPHA4 (BioGRID) [PMID 33961781]; GPIHBP1 (BioGRID) [PMID 33961781]; HPCAL1 (BioGRID) [PMID 33961781]; IGFL3 (BioGRID) [PMID 33961781]; INTS4 (BioGRID) [PMID 33961781]; JAK1 (BioGRID) [PMID 33961781]; KLRC1 (BioGRID) [PMID 33961781]; MSMB (BioGRID) [PMID 33961781]; MTG2 (BioGRID) [PMID 33961781]; NCAPH2 (BioGRID) [PMID 33961781]; NLRX1 (BioGRID) [PMID 33961781]; PRKDC (BioGRID) [PMID 33961781]; RAB32 (BioGRID) [PMID 33961781]; RAB3B (BioGRID) [PMID 33961781]; RDH13 (BioGRID) [PMID 33961781]; RHOBTB3 (BioGRID) [PMID 33961781].
ADAM11 interacts with STC2 (IntAct/BioGRID/HPRD) [PMID 16169070]; TAFAZZIN (IntAct/BioGRID) [PMID 26186194, 28514442, 33961781].